Organism: Homo sapiens
Source: ChEA3 tissue library, fibroblast
Content: genes co-expressed with the factor in samples of this tissue

Co-expressed genes (300):
CCDC88C, SALL2, F11R, AIF1L, VRTN, FGFR2, CBX2, N4BP3, PHC1, LIN28A, MYCN, CECR2, SALL4, EPHA1, AP1M2, DENND1C, GABRB3, KIF21B, CGNL1, ZFP42, CAMKV, GCNT2, GLDC, CACNA1B, CRIPTO,
TRIM71, KCNK5, CXADR, KDF1, SORL1, ADD2, KCNQ2, COBL, LCK, JARID2, SYT6, TMEM125, LIN28B, NKAIN1, GALNT17, CBLC, CLDN6, BEND4, RAB11FIP4, CLDN7, WNK2, RCC2, IGDCC3, VANGL2, ESRP1,
SEPHS1, TUBB2B, IGSF21, RCOR2, GRID2, SPINT1, IQGAP2, CGN, CDH3, SBK1, TENT5B, GPRIN2, IGF2BP1, PROM1, GRIK5, PCDH1, SLC7A3, ARID3B, IGSF9B, PLEKHG4B, TUNAR, MAL2, NECTIN1, PLA2G3, PRSS8,
CD24, LRRN1, WSCD1, RIMS4, ZSCAN10, AASS, NLN, VASH2, CHST4, SEMA6A, PHF21B, SINHCAF, PDZD4, FGFR4, LARGE2, LLGL2, YBX2, CRIP3, PIM2, ADCY2, ADGRV1, TMEM151B, ENTREP1, MAP7, CDH1,
TRIM24, PTPRZ1, UGT3A2, CELSR3, JPH1, RBM47, PRSS45P, CNMD, EPHX3, NLGN4X, FGFBP3, C13orf42, IL17RD, P2RY1, ZIC2, HCN4, UNC13A, USP44, HSD11B2, KDR, PHLPP1, ANO9, FHDC1, ACVR2B, HLA-DOA,
NBEAL2, SEMA4D, TC2N, PROKR1, KLHDC7A, SPTBN2, PALD1, PRKCQ, STRBP, KIRREL2, RNF44, CALB1, IGLON5, VWDE, COL26A1, KIF26A, CACNA2D2, ALPL, CHD7, HTR7, LSR, MBTD1, FHIP1A, PRSS50, SNRPN,
TAFA4, LRATD2, CDK18, CACNG5, TNFRSF8, BNIP3P9, ZDHHC22, FAM169A, STK26, SMPDL3B, TDRP, SLC16A1, NMRK2, CYP2S1, CRABP1, CORO2A, PODXL, TTC9, ADRA2B, SCG3, GRB7, PNMA3, LHFPL4, DNMT3B, LRRC61,
IGSF9, ACTN3, L1TD1, FZD3, ARHGAP45, TERF1, COL9A3, DUSP16, PLEKHH1, CRYBG2, NUP210, EPCAM, PRKCG, DSG2, LIG3, SCN4A, MFSD6L, NANOG, ZNF423, PRKX, N4BP2, POLR3G, GPC4, TET1, ZIC3,
FRAS1, SCNN1A, HOOK1, NLRP2, PRDM14, ARHGAP4, RP5-862P8.2, JPH3, IGF2BP3, CUX2, PHC1P1, LRRC8B, FXYD6, ERBB2, IGSF3, ARFGEF3, MDN1, KLKB1, ATCAY, RIMS3, FOXD3, NALF2, HMGCR, JADE1, PALM3,
SEMA4C, GDPD2, MYO5C, NASP, FREM2, LPCAT1, AFDN, ST14, RPS6KA1, AQP4, AKAP1, GAL3ST3, SYT3, LINGO1, PROKR2, RP11-255H23.2, PTPRD, CNTNAP2, SLC29A1, PDE7A, PPP1R16B, CDC42BPG, ST6GAL1, RP11-544M22.13, GRK3,
FBN3, PLCH1, PRR36, HSP90AB1, ARHGAP8, PAK1, CARMIL2, PLCXD1, PREX2, CARD11, DSC2, PIF1, ESRP2, UNC5D, TJP3, ARHGEF16, HTR2C, ADCY1, UGT8, RBPMS2, PAICS, SMARCC1, RAB17, PSIP1, UGP2,
GNG4, KCNG3, LRP8, KLHL23, PATZ1, DCAF12L1, HMGB3, PTPN6, CCNB1IP1, PLP1, MEX3A, SLC29A2, APELA, GPC2, NKX1-2, KDM1A, EPB41, GLS2, B4GALNT3, TMC6, CAMSAP3, BCL9, NELL2, GALNT8, LY6L

Transcription factor: SOX13 (SRY-box transcription factor 13)
